Organism: Homo sapiens
Source: Harmonizome dataset CTD Gene-Chemical Interactions
Set type: chemical
Association: gene-chemical associations by manual literature curation
Measurement: association by literature curation

Genes (29):
- APOB (apolipoprotein B)
- CAT (catalase)
- CCND1 (cyclin D1)
- CDKN1A (cyclin dependent kinase inhibitor 1A)
- CTSD (cathepsin D)
- CYP1A1 (cytochrome P450 family 1 subfamily A member 1)
- CYP1A2 (cytochrome P450 family 1 subfamily A member 2)
- DHFR (dihydrofolate reductase)
- G6PD (glucose-6-phosphate dehydrogenase)
- GAL (galanin and GMAP prepropeptide)
- GSR (glutathione-disulfide reductase)
- GUSB (glucuronidase beta)
- JUN (Jun proto-oncogene, AP-1 transcription factor subunit)
- MAPK1 (mitogen-activated protein kinase 1)
- MAPK3 (mitogen-activated protein kinase 3)
- MAPK8 (mitogen-activated protein kinase 8)
- NOS2 (nitric oxide synthase 2)
- PGD (phosphogluconate dehydrogenase)
- PTGS2 (prostaglandin-endoperoxide synthase 2)
- RB1 (RB transcriptional corepressor 1)
- RELA (RELA proto-oncogene, NF-kB subunit)
- TLR2 (toll like receptor 2)
- TLR4 (toll like receptor 4)
- TNF (tumor necrosis factor)
- TYR (tyrosinase)
- UGT1A10 (UDP glucuronosyltransferase family 1 member A10)
- UGT1A3 (UDP glucuronosyltransferase family 1 member A3)
- UGT1A7 (UDP glucuronosyltransferase family 1 member A7)
- UGT1A8 (UDP glucuronosyltransferase family 1 member A8)

Set: ferulic acid
A ferulic acid consisting of trans-cinnamic acid bearing methoxy and hydroxy substituents at positions 3 and 4 respectively on the phenyl ring. (Chemical Entities of Biological Interest Ontology, CHEBI_17620)
Link: http://ctdbase.org/detail.go?type=chem&acc=C004999
